# NKX2-2 (NK2 homeobox 2)

Organism: Homo sapiens
Source: ChEA3 tissue library, circulatory
Content: genes co-expressed with the factor in samples of this tissue

Co-expressed genes (300):
NXPE2, RPE65, PI16, RP11-432M8.9, CDKN2B, SIM2, RASL11B, CLEC18B, SYTL5, PLPP1, WNT11, NKAIN4, CILP, FBXL22, SH3PXD2A, ADAM12, KIAA1755, NPAS4, ITGA11, CNOT6LP1, UNC5B, MEOX1, SERPINE4P, ZNF619P1, DPYSL3,
AZIN2, GALNT10, CSDC2, RBMY3AP, RP11-629O19.1, GLIS1, KRTAP7-1, KIF26B, CILP2, OR7E7P, RARRES2P11, CYS1, LL0XNC01-116E7.4, FAM168A, RP1-154J13.3, SIGLEC30P, UBE2Q2P8, KRTAP21-3, OR14I1, RP11-468N14.10, KRTAP20-1, GLIPR2, KRTAP6-1, FBLN5, ZNF861P,
MFAP3L, MC4R, IGFBP3, EPHB3, RP11-10A14.8, TGFBI, LANCL2, SRP68P3, TSHZ3, ALDH1L2, RP11-104C4.4, VDR, PRKAB2, THPO, VN1R3, C3orf80, TSPAN2, OR4F1P, AQP10, PRAMEF34P, DACT1, PCDHGB5, RP11-629P16.1, AEBP1, IGHV2OR16-5,
RP11-267M23.5, TRIM49D1, RP11-321E2.10, RCC2P5, CTD-3187F8.12, RP13-77O11.11, RPL23AP60, CYCSP32, GXYLT2, KCTD11, TEAD3, CNGA3, DCLK2, ANKRD36P1, CYCSP49, TRIM53CP, USP35, CREB3L1, RP11-707M1.7, CHRD, DENND2B, AC073135.3, ARHGEF40, APCDD1L, IL11,
RP11-812E19.13, MTND4P28, NXPH4, MSRB3, FGFRL1, SLC6A9, SLC1A4, RUSC2, KRTAP20-2, MAGEB16, ADCY7, PRAMEF8, RP11-48O20.5, RP11-179H18.8, CDH20, SEC24D, PPP1R12BP2, SLCO1B1, POLR3KP2, SSC5D, BCL9L, AC016717.1, TBC1D20, OR52K3P, NPTN,
SHOX2, OR11N1P, CHAC1, AC023347.2, STSP1, ZNF827, INHBA, PPIAP32, RPL7AP28, TP53TG3B, XYLT1, PENK, DERL1, VANGL2, PCDHB6, SMURF1, FBXL21P, CHST6, CDH2, ASNSP1, TSPY7P, INHBE, TMEM87B, C17orf107, OR7E12P,
ARF4, SEMA3C, FSTL3, BIRC7, YIPF5, CDK14, SPARC, EPB41L1, COL5A1, RUNX2, GLI2, OR9N1P, CTB-60B18.15, SRF, OR4C4P, IGHV1OR16-1, LRP12, SERPINE2, PMEPA1, PPP1R12BP1, TMEM132D, GARS1, TRIM53AP, CNN1, PIWIL4,
FKBP10, SSH1, BRSK1, CTB-25J19.1, RP11-215A19.2, RAB7B, NUAK1, EDIL3, VN1R87P, ARSB, LEFTY2, RXFP3, COL16A1, MYLKP1, DACT3, TRPV5, HSD3BP2, TFF1, EMILIN1, MRTFA, FTH1P15, B4GALT1, NDST1, TRAV21, CLDN14,
ADAMTS2, PACS1, ADM2, RP11-95M15.2, LARP6, RP11-259P6.3, OSMR, CACNG7, MSC, RP11-325K19.6, ITGBL1, SNAI1, RP11-157L3.3, KSR1, SIDT2, ALG1L11P, CGB7, BET1L, CTC-451A6.5, LL0XNC01-116E7.1, DNAJC22, CLTCL1, COL1A1, TRAJ57, VCAN,
ACOX3, WFIKKN2, MMP16, SMARCD3, OR10AH1P, SNX30, MTCO2P15, FUT4, MAPRE3, ANKRD26P1, C6orf89, TMEM215, PIP5K1P1, OR7E104P, ASIC5, TIMP2, RIPPLY1, AC002075.3, CTD-2207O23.3, TMEM268, RP11-173D3.3, DRP2, TRIM49D2, TRIM61, RP11-219A15.1,
DLG5, GALNT2, TPST1, GPC6, SLC35E1, BMP1, HERPUD1, KCTD21, PKNOX2, PRKCA, VWA1, SLC31A1, CTIF, PCDHGA3, TPM1, ROBO1, RP11-145E5.5, ORMDL3, MINAR1, SLC46A2, NFIX, MTHFD2, NDEL1, RP11-73E17.3, RP11-432M8.8,
CREB3L2, EFNB3, LINC02693, ZNF597, UNC93B3, UTP14C, AMIGO2, ARHGAP1, TEAD1, LIPG, MAGEB3, SMUG1P1, PRR5L, BACE1, SLC46A3, RSU1, NTF4, STK38, SLC1A5, RP11-673E1.3, TMEM198, INA, TUFT1, CALD1, FGF11
